Organism: Homo sapiens
Source: Harmonizome dataset GO Biological Process Annotations 2015
Set type: biological process

Genes (24):
- UGT1A5 (UDP glucuronosyltransferase family 1 member A5)
- UGT3A1 (UDP glycosyltransferase family 3 member A1)
- UGT2B15 (UDP glucuronosyltransferase family 2 member B15)
- UGT3A2 (UDP glycosyltransferase family 3 member A2)
- UGDH (UDP-glucose 6-dehydrogenase)
- UGT2A3 (UDP glucuronosyltransferase family 2 member A3)
- SLC35D1 (solute carrier family 35 member D1)
- UGT2B17 (UDP glucuronosyltransferase family 2 member B17)
- UGT1A3 (UDP glucuronosyltransferase family 1 member A3)
- UGT2B11 (UDP glucuronosyltransferase family 2 member B11)
- UGT1A10 (UDP glucuronosyltransferase family 1 member A10)
- UGT2B4 (UDP glucuronosyltransferase family 2 member B4)
- UGT1A1 (UDP glucuronosyltransferase family 1 member A1)
- UGT2B28 (UDP glucuronosyltransferase family 2 member B28)
- AKR1A1 (aldo-keto reductase family 1 member A1)
- UGT8 (UDP glycosyltransferase 8)
- UGT1A4 (UDP glucuronosyltransferase family 1 member A4)
- UGT2B7 (UDP glucuronosyltransferase family 2 member B7)
- UGT1A9 (UDP glucuronosyltransferase family 1 member A9)
- UGT1A6 (UDP glucuronosyltransferase family 1 member A6)
- UGP2 (UDP-glucose pyrophosphorylase 2)
- UGT1A7 (UDP glucuronosyltransferase family 1 member A7)
- UGT1A8 (UDP glucuronosyltransferase family 1 member A8)
- UGT2B10 (UDP glucuronosyltransferase family 2 member B10)

Set: uronic acid metabolic process
The chemical reactions and pathways involving uronic acid, any monocarboxylic acid formally derived by oxidizing to a carboxyl group the terminal hydroxymethylene group of either an aldose with four or more carbon atoms in the molecule, or of any glycoside derived from such an aldose. (Gene Ontology, GO_0006063)
Link: http://amigo.geneontology.org/amigo/term/GO:0006063
